# Chromophobe carcinoma

Organism: Homo sapiens
Source: DisGeNET, all sources
Class: Neoplastic Process

Score below 0.1, mostly text-mined (7):
- CCND1 (cyclin D1)
- EDNRB (endothelin receptor type B)
- HIF1A (hypoxia inducible factor 1 subunit alpha)
- KIT (KIT proto-oncogene, receptor tyrosine kinase)
- LGALS3 (galectin 3)
- SLC2A1 (solute carrier family 2 member 1)
- BHD

UMLS: C3887514
